# steroid binding

Organism: Danio rerio
Source: Gene Ontology annotations
Aspect: molecular function
Evidence codes: IBA biological aspect of ancestor; IDA direct assay; IEA electronic annotation; ISS sequence or structural similarity

Binding to a steroid, any of a large group of substances that have in common a ring system based on 1,2-cyclopentanoperhydrophenanthrene.

Genes annotated directly (3):
- gper1 (G protein-coupled estrogen receptor 1): enables, IDA PMID:19228597; IBA; IEA
- paqr7b (progestin and adipoQ receptor family member VII, b): enables, IDA PMID:16899559; IBA; ISS PMID:12574519
- paqr7a (progestin and adipoQ receptor family member VII, a): enables, IBA

Genes annotated directly: enables, IEA (7):
- esrrga (estrogen related receptor gamma a)
- esrrgb (estrogen related receptor gamma b)
- esrra (estrogen related receptor alpha)
- esr2b (estrogen receptor 2b)
- esrrb (estrogen related receptor beta)
- esr2a (estrogen receptor 2a)
- esr1 (estrogen receptor 1)

Further genes annotated to more specific terms (36):
- crp5 (c-reactive protein, pentraxin-related 5)
- si:dkey-6n21.13 (si:dkey-6n21.13)
- vdra (vitamin D receptor a)
- star2 (steroidogenic acute regulatory protein 2)
- star (steroidogenic acute regulatory protein)
- gc (GC vitamin D binding protein)
- osbp2b (oxysterol binding protein 2b)
- gpr17 (G protein-coupled receptor 17)
- gpr34l (G protein-coupled receptor 34 like)
- otop1 (otopetrin 1)
- osbpl1a (oxysterol binding protein-like 1A)
- osbpl11 (oxysterol binding protein-like 11)
- crp7 (C-reactive protein 7)
- gpr183b (G protein-coupled receptor 183b)
- osbpl5 (oxysterol binding protein-like 5)
- npc1 (Niemann-Pick disease, type C1)
- osbp2a (oxysterol binding protein 2a)
- vdrb (vitamin D receptor b)
- npc2.1 (NPC intracellular cholesterol transporter 2, tandem duplicate 1)
- insig1 (insulin induced gene 1)
- f2rl2 (coagulation factor II thrombin receptor like 2)
- osbpl3b (oxysterol binding protein-like 3b)
- osbp (oxysterol binding protein)
- slc38a9 (solute carrier family 38 member 9)
- erlin1 (ER lipid raft associated 1)
- gpr183a (G protein-coupled receptor 183a)
- zmp:0000001084 (zmp:0000001084)
- stard3 (StAR related lipid transfer domain containing 3)
- stard4 (StAR related lipid transfer domain containing 4)
- scap (SREBF chaperone)
- osbpl2a (oxysterol binding protein-like 2a)
- soat1 (sterol O-acyltransferase 1)
- smo (smoothened, frizzled class receptor)
- osbpl2b (oxysterol binding protein-like 2b)
- crp2 (C-reactive protein 2)
- osbpl6 (oxysterol binding protein-like 6)

Identifier: GO:0005496
Parent terms: is a lipid binding
Child terms with annotated genes: vitamin D binding (3); sterol binding (33); lithocholic acid binding (1); estradiol binding (3); steroid hormone binding (4)
